tRNA 3'-end processing
Canis lupus familiaris, Gene Ontology annotations

The process in which the 3' end of a pre-tRNA molecule is converted to that of a mature tRNA.

Identifier: GO:0042780
Synonyms: tRNA 3' processing
Parent terms: is a tRNA processing; is a RNA 3'-end processing
Child terms with annotated genes: tRNA 3'-terminal CCA addition (3); mitochondrial tRNA 3'-end processing (4)
Aspect: biological process
Evidence codes: IBA biological aspect of ancestor; IEA electronic annotation

Genes annotated directly (1):
- PTCD1 (pentatricopeptide repeat domain 1): involved in, IBA; IEA

Genes annotated directly: involved in, IEA (4):
- ELAC1 (elaC ribonuclease Z 1)
- HSD17B10 (hydroxysteroid 17-beta dehydrogenase 10)
- SSB (small RNA binding exonuclease protection factor La)
- TRMT10C (tRNA methyltransferase 10C, mitochondrial RNase P subunit)

Further genes annotated to more specific terms (2):
- ELAC2 (elaC ribonuclease Z 2)
- TRNT1 (tRNA nucleotidyl transferase 1)
